# cellular response to amino acid starvation

Organism: Gallus gallus
Source: Gene Ontology annotations
Aspect: biological process
Evidence codes: IBA biological aspect of ancestor; IEA electronic annotation; ISS sequence or structural similarity

Any process that results in a change in state or activity of a cell (in terms of movement, secretion, enzyme production, gene expression, etc.) as a result of deprivation of amino acids.

Genes annotated directly (6):
- KPTN (kaptin, actin binding protein): involved in, ISS; IBA; IEA
- TRIM32 (tripartite motif containing 32): involved in, IBA
- RNF152 (ring finger protein 152): involved in, ISS; IBA; IEA
- BMT2 (base methyltransferase of 25S rRNA 2 homolog): involved in, ISS; IEA
- ATXN3 (ataxin 3): involved in, ISS
- EIF2S1 (eukaryotic translation initiation factor 2 subunit alpha): involved in, IEA; ISS

Genes annotated directly: involved in, IEA (20):
EIF2AK3, IMPACT, LARS, GATSL3, RRAGD, SESN2, FAS, MTOR, EIF2AK2, RRAGC, MAPK3, FLCN, SESN3, SESN1, ATF4, PRKD1, MAP3K5, GPR155, SZT2, TFEB

Genes annotated directly: involved in, IBA; IEA (10):
DEPDC5 EIF2AK4 GCN1 ITFG2 KICS2 MIOS NPRL3 SEH1L WDR24 WDR59

Further genes annotated to more specific terms (2):
- ATF2 (activating transcription factor 2)
- SESN4 (sestrin 4)

Identifier: GO:0034198
Parent terms: is a cellular response to starvation; is a response to amino acid starvation
Child terms with annotated genes: cellular response to leucine starvation (9)
